# spinocerebellar ataxia 34

Organism: Homo sapiens
Source: Rat Genome Database disease ontology annotations
Evidence codes: IAGP association of genotype and phenotype

An autosomal dominant cerebellar ataxia that is characterized by papulosquamous, ichthyosiform plaques at birth and progressive ataxia, dysarthria, nystagmus and hyporeflexia, has material basis in mutation in the ELOVL4 gene.

Genes annotated directly (1):
- ELOVL4 (ELOVL fatty acid elongase 4): IAGP from ClinVar; IAGP from OMIM; IAGP from ClinVar PMID:15930014; 3 more

Identifier: DOID:0050981
Synonyms: erythrokeratodermia - ataxia; erythrokeratodermia with ataxia; Giroux Barbeau syndrome; spinocerebellar ataxia type 34
Parent terms: is a autosomal dominant cerebellar ataxia; is a Genetic Skin Diseases
